Organism: Sus scrofa
Source: Gene Ontology annotations
Aspect: biological process
Evidence codes: IBA biological aspect of ancestor; IEA electronic annotation; ISS sequence or structural similarity

Genes annotated directly (2):
- ADH4 (alcohol dehydrogenase 4 (class II), pi polypeptide): involved in, IEA
- ALDH9A1: involved in, ISS

Genes annotated directly: involved in, IEA; IBA (4):
ALDH3A1 ALDH3A2 ALDH3B1 ALDH3B2

Further genes annotated to more specific terms (40):
AGXT2, RDH10, HYI, CYP1B1, HAGH, SHPK, SLC25A10, BCO1, ESD, ALDH1B1, ALDH1A3, CACNA1H, ADH5, CYP11B1, AGXT, EDNRB, HAGHL, ALDH1A1, RPE, RPIA, ABCA4, ALDH2, TPI1, PCK1, PDXK,
ALDH1A2, RDH13, GATD1, TALDO1, PNKD, PDXP, HOGA1, TKT, AKR1A1, KDM3A, RPE65, BCO2, PNPO, GRHPR, DHRS4

GO term: aldehyde metabolic process
The chemical reactions and pathways involving aldehydes, any organic compound with the formula R-CH=O, as carried out by individual cells.
Identifier: GO:0006081
Synonyms: aldehyde metabolism; alkanal metabolic process; alkanal metabolism
Parent terms: is a metabolic process
Child terms with annotated genes: methylglyoxal metabolic process (5); glyceraldehyde-3-phosphate metabolic process (8); aldosterone metabolic process (3); retinal metabolic process (9); pyridoxal 5'-phosphate metabolic process (3); aldehyde biosynthetic process (8); aldehyde catabolic process (17); formaldehyde metabolic process (4); hexadecanal metabolic process (1); glyoxylate metabolic process (5)
